# androgen biosynthetic process

Organism: Bos taurus
Source: Gene Ontology annotations
Aspect: biological process
Evidence codes: IBA biological aspect of ancestor; IEA electronic annotation; ISS sequence or structural similarity

The chemical reactions and pathways resulting in the formation of androgens, C19 steroid hormones that can stimulate the development of male sexual characteristics.

Genes annotated directly (5):
- HSD17B12 (hydroxysteroid 17-beta dehydrogenase 12): involved in, IEA
- HSD17B3 (hydroxysteroid 17-beta dehydrogenase 3): involved in, IEA
- MED1 (mediator complex subunit 1): involved in, ISS; IEA
- SRD5A1 (steroid 5 alpha-reductase 1): involved in, IBA
- SRD5A2 (steroid 5 alpha-reductase 2): involved in, IBA

Identifier: GO:0006702
Synonyms: androgen anabolism; androgen biosynthesis; androgen formation; androgen synthesis
Parent terms: is a androgen metabolic process; is a hormone biosynthetic process; is a steroid hormone biosynthetic process
